Organism: Homo sapiens
Source: Harmonizome dataset Pathway Commons Protein-Protein Interactions
Set type: interacting protein
Association: protein-protein associations from low-throughput or high-throughput protein-protein interaction data
Measurement: association by data aggregation

Genes (806):
VAMP3, PHGDH, POLR2H, LDHAL6A, NOMO1, DYNC1LI1, HSPA4L, ACSL4, RFC5, RAI14, COPE, PHB2, S100A11, GANAB, PSMB3, WDR77, NOP58, MICOS13, HSPA6, DARS1, PASK, SLC3A2, CALU, CYB5R3, TMX1,
IMMT, OSGEP, HDAC1, CLCC1, ABL1, THOC1, GDPD1, LMAN1, DNAJA1, SLIT2, EPRS1, KPNA2, COQ8A, DHCR7, PPP2R5E, CLPX, SMC4, DDB1, RPS28, SEC61A1, RAB11A, RPS3A, EIF3H, RAB5B, TRIM28,
LONP1, HSPA5, PELO, XPO1, RANBP1, CFL1, IARS1, LPCAT1, EIF3B, DNAJB6, RAB2A, MYO9A, PTOV1, EFTUD2, AKAP8, GTF3C4, SLC7A5, COXFA4, CLN6, PRPF6, ARFGEF2, EDARADD, YME1L1, DNAJB11, MED14,
VPS4A, NRF1, HNRNPH1, ATP5PF, ARF4, ZNF281, LETM1, DNAJA3, DDX5, NDUFA8, PCYOX1, PPP2R2D, CHD4, MED12, XPO5, DNAJC11, USP7, SLC25A18, SUCLA2, STOML2, EIF4A1, SYNJ2BP, MED15, NEK9, CCDC85C,
ZNG1F, MTDH, KPNB1, MTA1, SQSTM1, RPLP1, SENP3, ORMDL3, ATP5F1A, RPL21, XRN1, RPL3, MYO1D, MED17, CLPB, TUFM, PKM, IQGAP2, NCLN, IRS4, NDUFS7, PRKDC, ATAD3A, FARSA, AP1G1,
RDH13, RPS11, DIAPH1, FBXW7, RAB1B, RPL24, GLUD1, RAB7A, NAP1L1, PSMC1, COX17, CDK1, RPL23A, TCP1, CCT4, MED4, PABPC1, MRPS34, ACSL5, TBC1D15, PPP2CB, TUBA4A, HSPH1, RPS19, AIFM1,
SLC25A6, RBBP7, TARS2, CSE1L, MED13L, MRPS22, CLPP, EIF4ENIF1, DYNC1H1, NDUFAF3, SAMHD1, VCP, SEC61B, ASS1, UBE3A, AURKB, SRSF2, HSPA7, NUP107, PSMC3, BSG, MSH5, HSPB1, RUBCN, DNAJB12,
DDX52, IPO4, HDAC2, PPP6C, RPL17, TOMM22, ATP5MK, SCCPDH, YBX1, UQCRC2, TNPO2, ETFA, SCO2, SLC25A10, RAB5IF, SPTLC2, STAT2, DHRS7, HSPBP1, DYNC1LI2, STIP1, PARP1, SLC25A13, TRIP13, MBD3,
MED29, PSMA3, TMEM33, EIF3L, LAMP1, PTPRA, TMED2, ACTB, SLC25A22, DIS3, SLC37A4, TP53, RPN1, GIGYF1, MSH3, IMPDH2, CHTF18, PSMB5, CCT6A, TUBB2B, VDAC1, LMAN2, TGFBRAP1, RAB21, FAF2,
LDHA, RUVBL2, PSME4, PSMA4, VAPA, LRRK2, DNAJB1, MED20, LRRC59, EMD, SFXN1, YWHAG, LAGE3, AFG3L2, TUBGCP2, HSP90AB1, RAD23B, S100A7, NDUFB4, GOLGA2, CCNC, RCN1, IPO7, TRAP1, ASPH,
ATP2A2, ATAD3B, IRAK1, KLHDC2, IDH3B, B3GNT1, HNRNPR, ESYT2, SMARCA5, FBXO6, SNRPF, DNAJC7, TMEM161A, BCAP31, TECR, ATR, ACOT8, HYOU1, NUP160, TM9SF2, NOP56, SPTLC3, TFRC, MSH6, HNRNPDL,
DPM1, GYS1, RGS20, RPS15A, HACL2, ARL8A, MSH2, SPTSSA, DNAJA4, STT3A, SEC22B, MED9, KRTCAP2, UFL1, UBE3C, CLTA, STAT1, RFC3, MARS1, H2BC3, HM13, SF3B2, PTRH2, EIF3I, PTGES2,
DDOST, S100A9, ELOB, NUCLEOLIN, CDC42EP1, MCM7, CYB5B, XRCC6, PIK3C3, CYFIP1, MYO1B, MTX1, ALG1, DIMT1, TNPO1, SLC25A12, RPLP2, RPL19, SMARCC1, ERCC3, UQCRC1, GID8, CDK19, PPP2R5C, SSR4,
TMEM109, COX5A, HLA-C, UBE2C, CAMK2G, TUBA1B, TIMM13, TIMMDC1, MED24, IPO9, NDUFS3, POLR2A, ATP5PB, RPS6, TRMT1L, GCDH, UBE2S, RNH1, PPP2CA, EEF1G, RPL5, SDF4, CAD, POLDIP2, TUBB6,
CCN1, RAB8A, CIP2A, UVRAG, POLE, RPL36, ALDH1B1, PYCR2, LDHB, TUBG1, EEF2, SCFD1, NDUFS1, ELP1, IPO5, C3, RANBP2, HSPA1B, NUP133, EPHX1, LMNA, FANCI, SRP68, FBXW8, RO60,
PPP2R1A, USP11, TUBB, LRRC47, VPS33A, BAG2, IDH3G, RDH11, ARL8B, YWHAE, RPP30, IGHA1, TNPO3, DDX3X, COX4I1, RPL27, RPL13, RPL35, PPP6R3, DDX6, RBBP4, ATP1A1, PTGS2, SRPRB, RNGTT,
ATP5F1B, TUBB2A, ATP2B4, NDUFS2, RPL14, KPNA4, NUP210, PTPN14, SKP1, VDAC2, CCDC124, CLPTM1, PSMA7, DNAJA2, CYFIP2, TAGLN2, MAX, HNRNPF, PSMC2, SMAP1, RAB14, RAB10, CHCHD3, HSPA8, SMC3,
SPTSSB, TOMM70, SSR3, WDR6, AP2M1, NLRX1, GTF3C6, ABCA1, ACTG1, SQOR, PPP2R1B, SLC2A1, LRPPRC, ATP5PD, ATP5MF, PFKP, SLC25A19, SLC25A4, TOP1, RPS20, ATP5F1C, RPS4Y1, ELOC, WDR5, PSMA2,
C1QBP, VAC14, YWHAB, DDX1, TUBB3, ESYT1, COPB2, ALDH18A1, PRKAR2A, MOGS, FAR1, PRPF8, FOXK2, YWHAZ, RAF1, CKAP5, CAPRIN1, PCBP1, MYL6, HADHA, FDFT1, HNRNPM, RPS23, PCNA, ALDH8A1,
P4HA1, RPS27, LBR, HSPD1, IDH3A, HNRNPD, NONO, TTC27, BECN1, VAT1, SMC2, SLFN5, HACD3, IFIH1, SRP72, SHOC2, RTN4, DAD1, POLD1, UNC45A, CHP1, CYP51A1, EGFR, YWHAQ, TM9SF4,
CPT2, RAB5C, SMC1A, PSMB1, GTF2I, CFTR, MMS19, BCR, SLC1A5, RPS2, LZTR1, RFC2, POLR2B, ACTL6A, RPS4X, TBCD, PSMC5, SNX4, PHB1, MAIP1, NOMO3, UBD, PSMB4, NAT1, XRCC5,
MAPKAP1, SNRNP200, PSMA5, RBM39, CDK2, GNPAT, APMAP, RPL6, PPP1CA, RUVBL1, AGPS, CCT2, ABCB7, HSP90AA1, RGPD4, RPL8, NIPSNAP1, RPL11, HNRNPA0, DHRS7B, RPL4, TTI1, NTPCR, ERP44, MTHFD2,
ATP5MG, OAT, NDUFA5, KHSRP, MED26, HEATR1, PSMD6, RPS7, MAGED1, TIMM50, U2SURP, TUBB4A, DDX20, ACLY, PSMD5, IGF2BP1, TRRAP, COMT, SUCLG1, RPLP0, MTA2, GTF3C5, PPT1, BZW1, MYC,
PSMD4, UBC, TFG, STAT3, COPB1, RPS5, ACTA1, RPL15, RPL26, PLK1, IQGAP3, SCAMP3, WASF2, MED23, STT3B, AP3B1, SYNGR1, NUP153, GTF3C3, CHCHD6, NSDHL, GCN1, PLOD3, LMBR1, SLC39A7,
CEPT1, IGF2BP2, ACSL1, HECTD1, OSBPL8, RPL7, XPOT, SACM1L, MYO1C, GPAT4, HASPIN, AKAP8L, DHX15, STUB1, RAB6A, TIMM23, TUBA1A, DYNC1I2, ADRM1, PGM3, RANBP9, CNP, HNRNPH3, SLC25A11, RCN2,
ARFGEF1, KIF5B, RUBCNL, TMEM43, H2BC13, TUBB4B, SSR1, CCT5, MCM3, RAB4A, RPSA, ABCE1, MYO9B, EIF3E, COPG2, HK1, UBR2, ARL1, PSMD2, WRNIP1, SARS1, HAX1, CSTF1, FOXK1, SLC25A3,
PSMA1, RARS1, TIMM10, MYO5C, DFFA, MAD2L1, CSTB, SV2A, ARCN1, CANX, SLC25A33, HSPA1L, PTPN1, SLC25A1, ABHD12, CCT7, BRCC3, FBL, ATG4C, PGRMC2, ATP1B3, RFT1, FAM162A, EP400, FANCD2,
GYG1, RPS3, ERLIN2, RPL29, RPL12, MON2, NUP93, PCBP2, NHERF2, LYPLAL1, COPA, PSMC4, LARS1, MED25, SDF2L1, KIF2A, RPL23, GTF3C2, TOP2B, CCT8, COX6C, SDHA, EIF3G, THOC2, RPS16,
MED8, SLC25A5, AP1G2, RPS14, HADHB, ATP5F1D, H2AC19, IPO13, NUP205, RPN2, HUWE1, RPL18, COPG1, LAS1L, TMED10, CERS1, VPS18, PGAM5, GNB3, NDUFAF4, EIF2S1, CCDC47, HELLS, PYCR1, HSPA4,
MAT2A, SLC25A21, FAM186B, AGK, MYBBP1A, CCT3, TMED9, MED27, ZMPSTE24, TUBA1C, BAX, MAGED2, EEF1B2, DHX16, IGKC, DPM3, RAD23A, ATXN10, PI4KA, TRAFD1, FKBP8, ALDH3A2, PNKD, CALML5, TTC1,
PIK3R4, AASS, RPL22, MLF2, HNRNPK, MDN1, MED13, SERBP1, SF3B3, GATAD2A, VIM, MED16, TMPO, SPAG5, NDUFA13, WASF1, ALYREF, ATP5PO, TMEM205, PGRMC1, CALM1, MLLT11, TOP2A, GTF3C1, CDIPT,
PTCD3, ARHGEF2, ACSL3, RPS8, ZNF121, RHBDD2, PYGB, ECPAS, ACTR1B, HSD17B12, KDELR2, PSMC6, TNS2, MGME1, NOMO2, AUP1, M6PR, HIGD1A, ST13, TOR1AIP1, RPL10A, IPO8, RPL31, RACK1, ATXN2L,
MYL1, PSMD3, ADRB2, TXN, SLC16A1, PIKFYVE

Gene set: SPTLC1
serine palmitoyltransferase, long chain base subunit 1. This gene encodes a member of the class-II pyridoxal-phosphate-dependent aminotransferase family. The encoded protein is the long chain base subunit 1 of serine palmitoyltransferase. Serine palmitoyltransferase converts L-serine and palmitoyl-CoA to 3-oxosphinganine with pyridoxal 5'-phosphate and is the key enzyme in sphingolipid biosynthesis. Mutations in this gene were identified in patients with hereditary sensory neuropathy type 1. Alternatively spliced variants encoding different isoforms have been identified. Pseudogenes of this gene have been defined on chromosomes 1, 6, 10, and 13. [provided by RefSeq, Jul 2013] (NCBI Entrez Gene Database, 10558)
Link: http://www.ncbi.nlm.nih.gov/gene/10558
